RNA-binding protein and cell line: GRWD1 HepG2 (part 2 of 2)
Species: Homo sapiens
Database: ENCODE eCLIP, as collected in the RBP Gene Set Collection v1.0
Content: genes whose RNA carries reproducible eCLIP peaks of the protein in the named cell line

Bound RNAs, continued:
RAB11FIP1 APOL1 TRAPPC9 MPI HBP1 RPL32 ATPAF1 LMTK2 EIF2S1 MICOS10 PKMYT1 TRIP10 ZNF655 ZMYM2 TSLIG3A SGTA TDG DDX46 FBXW8 EEFSEC DAPK1 FAM53C WEE1 FAM50A CDK9
NEK9 DZIP3 DHX35 ELP2 WDR26 USP5 MSANTD2 NOAZFP POLR2H PHF12 DCUN1D1 TMED5 DLC1 SACK1D BRD9 PSME3 AGPS PCSK6 TMEM94 GSE1 ADAM17 TMEM209 RSL1D1 PITRM1 DRC4
VIRMA KDM2B VPS13B MAN1A2 IDH1 OS9 RPL23AP32 AURKAIP1 PFKFB4 C11orf98 PRMT5 SMAD2 POMT2 RBM4 FBXO9 CAPN10 EGFL8 ZNFX1 PLEKHB1 CMIP ABI1 PROS1 TRIM71 TGFBR2 NDEL1
TLE1 ZCCHC8 RAB11FIP3 ANKRD36B RRP12 MIR34A EEF1G EIF3D ENTPD5 DDX23 PCMTD2 EZH2 CCDC40 CCNK NUP50 PIEZO2 CDK5RAP3 UBXN4 PTP4A1 EIF4G3 NAA15 CC2D1B NDUFS1 MPC1 ALDH2
PDRG1 THOC1 ZDHHC17 PUS10 ASAP1 BAZ1A ARHGAP5 YDJC FOCAD OVOL2 TGFBI PPARGC1A KLC1 ADI1 RAD51AP1 SAT1 FGL1 AQR COG1 SDHAP3 F5 VIL1 PSIP1 SF3B5 PXMP2
LRP6 TAB1 MAP1B RPS10-NUDT3 MICU1 PSMD7 MPRIP TCFL5 TRIM14 CASP2 NDUFB4 YPEL2 GALM HNF4A-AS1 SLC38A10 GNAI3 BCR CHKB-CPT1B TMED2 ATRN PSMD11 SNAI3-AS1 NOLC1 DHX33 NR1I2
FAM53B ZNF507 ORC4 SPATS2 ELOF1 CCDC59 XPO6 DDX5 IFNAR2 MCM8 SIRT5 SRRD TPM3P9 GOLPH3L MRTO4 NKD1 MRPS23 HNRNPR CFDP1 TRIM24 TNPO3 MTO1 ZNF224 ZMPSTE24 OGFR
FANCD2 PRODH2 FOXQ1 OGFOD2 PRPF18 TAF6 RBM34 DIS3 LMNA N4BP2L2-IT2 THEM4 CDC16 HEATR3 SRSF10 POLDIP3 CHDH GASK1B ANKRD12 ARL6IP4 SSUH2 UBE2I P4HA1 TUBB1 SET CCL15-CCL14
TMEM245 RMDN3 POM121 TOPBP1 EMC3 NR2C2 ABHD12 TMEM106A BRD8 XRCC1 BRD3 TRIP4 CALCOCO1 H3C12 ATXN7L3 GNPTG ZNF721 RSF1 TEN1-CDK3 METAP1D ARHGAP21 RANGAP1 VDAC1 MOB1A MACROH2A1
SPICE1-CFAP44 PATJ SLBP SDR39U1 CAPN7 GOLGA2 OXA1L DPP9 DERL1 COG8 EIF3H TOMM5 LASP1 KCTD20 FBXO44 RPL35 POLE4 PTBP2 IFFO1 PPP6R3 P4HB POLR3D LUC7L2 DOK4 ECHS1
KIN SF3B6 H2BC13 ASNS SZT2 LRRC37BP1 ALOX12P2 HGD NUP155 RFNG CYTH1 ARHGEF40 MTMR3 ZCCHC3 ECHDC2 C6orf62 MRPL21 STRIP2 TXLNG PITPNA MIR374B FASN SEMA3B RANBP1 LIMS1
CTPS2 AZGP1 GPATCH1 TEP1 SERGEF ZUP1 NUBP2 GSTM4 DDHD2 PALMD NOP9 USP3 MTR MIR3936HG IPO8 TRAPPC10 HSP90AB2P HSD17B12 ENTR1 ATP6V0A1 UHRF2 ADGRA3 TYMS COX16 SNHG4
RBM17 H2AC14 NONO RAD21 TRIM44 SRPRA UNC13D NAXD VPS13A ANAPC11 ABCA1 SMU1 CDHR2 GUSBP11 PRPF6 RHOT2 STK38 TSNAX-DISC1 GTF3C6 HMGN3 MTMR9 RABGAP1L ARFIP2 ZBTB40 CHD6
RWDD1 CSE1L POLR2F MTERF2 RPL14 HEXIM1 CLTB EEF1E1-BLOC1S5 BTF3 ITSN2 AFMID RAB8A NBAS COL2A1 MALRD1 TCOF1 NDUFAF7 LRRC20 RTL8C IQGAP3 RPL17 LCAT POLE TYW5 NOSIP
MTHFD1L EXOSC2 TXNDC12 ARPC4 ZNF217 DNAJC11 ITPR2 SUSD1 ZNF747 CTDNEP1 KIF5B TRMU IK ZNF337 PPP1R15A MLEC MXD3 MAP2K4 AP3B1 MTSS1 SEC61A1 CAST PRR14L DDX42 POLG2
TMED9 MTMR14 CALCRL-AS1 H2BC7 MED23 DDX18 XRCC5 STAG3L5P PRR12 CTSA MBTPS1 ESRP2 ERH CENATAC RTF1 SH3GL1 CRYBB2P1 TMEM165 PUF60 MACF1 SUPT6H NADK2 PI4KA PFDN5 KDM3A
TAF2 DCTN5 SMIM26 STARD13 WDR43 SDAD1 ICE2 OXR1 KIAA1191 ERGIC3 MAN2C1 FOXA1 G3BP1 MTCL2 YWHAB BPTF HIF1A C4BPB GEMIN2 BLOC1S5 BIRC2 BET1L DMTN NOP53 MCL1
RSAD1 PLPP5 HNF4A AP2A2 LRRFIP2 DOCK7 LATS1 TMSB10 WNK4 ACTN1 ARPC3 PIGT SPC25 RAB11B UBL7-DT SELENOK PPP4R2 PTPRG ARID1B VCF1 RPL31 TRPC4AP UBAP2L MCFD2 ARGLU1
MKNK2 MTAP CAP2P1 PALS1 HIPK2 MOV10 EHHADH EPHX2 ZNF146 LINC01473 CEP250 KIFC3 EIF5B NEK4 MRPL42 B4GAT1-DT GCC2 ANKRD9 FARSA CNNM3 RFC3 RRM2 PIDD1 CCT6A SRSF1
KALRN GEMIN6 AFDN-DT HECTD1 USP10 NOL7 PPIL2 TEN1 PHLDB3 BAZ1B RBMX REV1 ANAPC7 REEP5 NBR2 ATP2A1 DLD DCDC2 ESD PPIF FOXN3 TNPO2 FBXO17 UGDH RDH13
DANCR ZNF84 DENND1A YLPM1 DCK NONOP2 NFATC2IP SEPTIN9 SMAD7 RNF40 CCSER2 ANXA5 ATAD2 BLMH TIMCC DIXDC1 XRRA1 AGBL3 SERBP1 ZNF827 CREBZF KAT8 WWC2 PRR4 NUDT21
EIF2S3 MAMDC4 SH3GLB1 SLC43A1 SPAG7 NUP85 ANKRD40 EIF1B PRPF38A H2AZ1 KLF3 TPST1 RBMS1 BABAM1 EEPD1 RNF126 LPIN1 AKAP13 MED15 UVRAG GTSE1 SMARCB1 GTPBP2 TEX22 LINC02866
HTATSF1 DPCD STK35 EPC1 NACA PCYT2 FMC1-LUC7L2 TPM2 SPTAN1 MRPS2 HNRNPC BIRC6 RBBP5 LAMTOR4 CPLX2 FIP1L1 NR6A1 ZNF117 OPLAH CEP350 TERF2IP TIA1 DDB1 ADIPOR2 MX2
PPP4R3B NDUFA2 SPTSSA CORO7-PAM16 HSDL1 DYNLT1 TRIM65 ARFGAP1 ATG3 ITSN1 ATP8B2 GPT2 SNX2 BCLAF1 LRRC40 EPHA2 ACAD11 PSMC4 SUPT3H TGOLN2 SPATS2L MAP2K7 NFX1 GYG2 AURKA
TTC19 HMMR SBF1 HDAC1 CHMP4A BRPF3 SEM1 PRKCSH DDX12B L3MBTL2 MLXIPL RRN3 FKBP7 USP40 SH2B1 MIIP LRRC45 TASP1 CPT1B TTC28 PTK7 IWS1 TTC14 DCTD CCDC77
OSBPL9 PART1 NUTM2A-AS1 WDFY1 VPS72 WDR5 COBLL1 SF3B1 ARHGEF28 DSN1 EPRS1 EFTUD2 C6orf89 PSRC1 PWP1 DCBLD2 ACACB POLA1 GADD45A PCNT SCFD2 SIK3 PCED1A SNX1 LPIN2
AMDHD2 COG3 POMP UBXN6 MGAT4A BAIAP2 THAP7 DEF8 AGAP3 PTPN18 URI1 ZNF761 LINC01341 FASTKD1 PPP3CA PPP2CA RPAP1 SIKE1 CDK19 MORC3 ENO3 HSPA9 ZNF529 NSUN2 SRPK1
PRXL2A NDUFA12 ARHGAP18 PER2 DENND5A SHTN1 MIER3 MRPS5 ADD1 STK3 GOLGA2P5 CDC42SE2 TRAK1 RAD54L AFDN KRT8 GMDS TYK2 EIF3J EHMT2 BRAF PDIA3 B4GALT5 MESD PRR14
MRPL46 AMZ2 SPEN PLD1 API5 USP47 PPP4R1 GGNBP2 TRAF4 WHAMM CCAR1 PLXND1 UACA FRG1CP SPAG4 TOX3 CAPRIN1 LMNB2 MATR3 RBM25 ATP6V1G1 COPZ1 PDCD6IP SAT2 PDCD10
CFLAR HSPA4 VTA1 NCAPD3 SNORD116-4 PDIA6 SOS1 EXOSC8 CTCF HNMT LPIN3 DNM2 RER1 ATP9A TTC39B FKBP2 DHX36 FAM76B MALSU1 ZNF740 PAM16 PRPF40A PURA AHNAK HELLS
GABPB1-AS1 KIF21A WNK1 LINC01348 COQ8A TRIM47 UFD1 MED22 FERMT1 SENP3 DQX1 NKIRAS2 SLC30A7 ZNF248 THOC2 SERINC5 ZBTB7A LEO1 HNRNPUL2 CYP4F12 TCEA3 ATP11A THRAP3 BANP GID8
GOLGA1 PLCG1 DCAF16 RFC4 LDB1 MRPS18A MRPS22 GABARAP PDS5B ARHGAP17 ZPR1 LRMDA BRD2 CAPN15 SLC22A31 SDHAP4 NR2C1 C17orf75 ABHD2 MED25 ATXN2 MDM4 MCTS2 STAU2 NUP160
NOP14 MFSD8 TSC2 AKAP10 MICOS10-NBL1 SUCLA2 XGY2 GTF2H2 PCNP TBC1D8 SLC26A6 BRD4 NUP93 HNRNPDL AARSD1 NIP7 WDR73 KDM4C SLC9B2 CELF1 MICAL3 RPS6KC1 NDUFAF3 NAP1L4 MGA
NIF3L1 TACC3 ACAT1 CDON USF2 SNW1 ZIM2 MYSM1 MRPL37 UBE2G2 MTX3 SCRIB SAP18 NOL8 STX10 ATP13A1 NEURL4 WASH8P PELATON ZBTB35 XPOT USP39 FASTK TRA2A RBPMS
IL6ST AIMP1 SEC13 GOLGA6L9 ZSCAN12 SUGP2 TEAD1 FANCI NLGN2 CRTC1 ZDHHC9 TAF7 LIG3 RAB5C WTAP ANKLE2 GOLGA4 BUB3 POLR3E MITD1 EFCAB13-DT PTCHD4 SCYL1 C2orf42 ATF7IP2
MAT2A BDP1 CCT3 EPS8L2 UBXN11 EPB41L1 FAM114A1 AP1G2 NFAT5 GRWD1 MIR3142HG ELOA NCOR2 NEDD8-MDP1 ZFP90 CENPO NCOA5 LARP1B RPL24 TTC7A CAMKMT RNF41 YEATS2 ALDH5A1 RBM15
UBE4A TAOK3 GRB2 RBM33-DT RPS25 STUB1 LMNB1 TRIO HMGB1 PTK2 KIF12 ANKS3 BMS1P1 ZNF213-AS1 USP32 EEA1 IRF9 ZNF277 ZFAND2A DFFA RAP1GAP MTARC2 NQO1 PDK1 UCKL1
CDK11B RAB11FIP2 EIF2D MBIP TAF8 ARL6IP6 DENND4B POLG ZNF234 WDR45 DRAP1 CNBP AP3D1 RPL23AP34 SEC31A GUSB KMT5C KLHL22 USP1 TK1 PLD2 LINC00174 SH3BP5L ACAP3 CD74
SEMA4G DDX10 AFG3L1P NDST2 MAN1A1 TBC1D20 ZCCHC7 TARBP1 TMEM138 CES2 TRAPPC8 CUL3 GUSBP18 EMC1 RUFY1 GET4 CWC22 TOP2A RAB35 MIEF1 YWHAZ LSS MRPL12 RIC1 TMC6
WDFY3 LLGL2 KDM6B LUC7L3 ITGAV TM7SF3 RING1 CDK12 HOMER3 SCP2 CEP192 MSL1 AGO2 CDIP1 ELP5 ZFC3H1 VPS54 MAPK1 GNA13 ATP5MF CLK3 HNRNPH1 GOLGA7 CAMSAP3 OSBP
TBCD MLH3 PSMA5 GTF3C5 PHF20L1 VAV2 CENPT PPAN PRICKLE4 RNF220 CRNKL1 C6orf136 CLYBL RBM39 AKT1S1 SLC37A4 PRPSAP2 GRIPAP1 ACSS3 ORM1 NPAS2 NUP107 STAG1 ECI2 KPNB1
PARPBP UBE2O STAT3 GARS1-DT GANC CPSF2 SETDB1 STYX SORBS3 LINC00339 AKAP8 PGGHG ATP6V1G2-DDX39B BRD1 SH3D19 SENP7 GRK2 DOT1L STX18 PEX19 DDX56 SARS1 CXXC1 SUPT7L ACADVL
TCEA2 SART3 ZNF875 EEIG1 STAG3L2 WDR46 PCBP1-AS1 GUSBP1 BTBD3 PAXX THOC5 KDM4B KRT10 RAB11FIP4 IFNAR2-IL10RB SLC5A9 MTF2 RIOK3 CLASP1 RRAGB PPRC1 CDCA7 CLDN12 POLE2 ELF2
PACSIN3 ERCC2 ACTN4 TPM3 PCGF2 FBXO42 STARD10 FBRS RCOR3 PKD1 COPS5 RC3H2 COL6A1 TOP1 SIN3B CD2AP IP6K2 CLPTM1L SDHA DNAJC2 ASGR2 MOCS3 RAPGEF2 GNAI2 C1orf52
SPG11 BOP1 NUFIP2 TNRC6A WDR55 SLC39A7 SMURF2 TOM1L1 AIFM3 CPSF7 STX8 RAN SMYD3 VPS33B NMT2 TARDBP APP BCL2L11 UBL5 RBM8A DCUN1D3 ZRANB1 SPECC1P2 PDF MBD1
CAMK1 CCDC57 VPS13D ARHGEF7 ATP7B NCK1 ZNHIT6 PDPR2P PLS3 SNHG12 TTC21B M6PR UBC MAP2K3 PSME4 NDRG2 ALMS1 MPHOSPH8 MINK1 ZKSCAN1 WASF2 MAGED2 TCEAL1 LAMC1 SERPINB6
NOL11 MRPL23 CHD9 RFC2 GMNN MAU2 ABAT C8orf82 ILF3 PNPLA3 FAM245B ENPP1 KANSL2 RTEL1 LUZP1 MPHOSPH6 C1GALT1 MTMR12 ERI2 SLC39A9 WDR6 UTP4 RBL2 RRP1B MED1
WWP2 MAIP1 CEP131 KIF16B NFRKB CLUHP3 IGSF1 CHFR VPS41 ANLN ANKRD52 GLE1 SBNO1 TBC1D9 TTC1 WIPI1 MLX CCDC82 HRC AK2 ATIC ETAA1 PPP1R9B UBE2Q2P2 STAT5B
FLVCR1 DNAJB11 CERS2 PTRH2 MAST3 PM20D2 CEP76 MTHFD1 SMLR1 TNNI2 NET1 GRPEL1 CHD7 CGGBP1 RFC5 NUCB1 TOP2B SETX QKI RINT1 RUNX1 DOCK5 RPS4Y1 DCP1A HMGXB4
LARGE1 CMTR1 FADD DYNC1H1 CHMP4B COPB2 NEDD9 SPIN1 DCTN1 C5orf24 SCFD1 PAWR PTTG1 SARDH CAMKK2 FKBP15 CDV3 KIZ SCAF1 TBCE SFT2D2 CSTF3 ELMOD3 MTIF2 PSMD1
SACK1G TTC38 YWHAE SAR1B CDC5L FBXO2 ITGA2 CCNY DNMT3A QSER1 MAPK9 TNS3 CHAF1A CHD1 CTSL EEF1AKMT2 ATXN10 EPB41L2 KHDRBS3 SUCLG1 ERBIN COPE NUDT3 PHKA2 TRAM1
H2AX COQ4 MGME1 SYNCRIP INPP4A RIF1 STX4 ASCC3 DDRGK1 CARNMT1 H2BC21 RBM19 TRIM25 SLC23A2 MATCAP1 C2orf68 ETNK1 NDUFA13 EZH1 PDZK1 ETV5 CYB5A ZNF384 FAM177A1 RABGEF1
USP37 ZNF768 ALCAM PLIN3 CASP10 HOOK1 UBA2 METTL3 LAMB1 EIF4A1 IL1R1 SCCPDH DICER1 CDC25C ALG9 PAAF1 PPWD1 CABIN1 FN3KRP LCLAT1 TXLNGY PTGES3L-AARSD1 CENPK POLR1E L3MBTL4
EPB41L5 MEMO1 FARP2 UBAC2 HSPA8 ARID2 COASY CRAMP1 ITIH2 BOD1L1 SORT1 SMAP2 PLEKHA5 IMP4 NRF1 NPIPB14P PPIG UBE2CP5 MAZ SNHG14 SAP30 PKD2 UBE3D TRPM7 DMWD
SEC16A TJP1 CCNT2 GAPVD1 RPL19 DNAJC7 ASXL2 ZXDC RBM26 CEP164 JARID2 PLEKHJ1 DLG1 CEBPG ZWINT TOP1MT PCYT1A TAX1BP1 KLF10 PTCD3 PMM1 RNF185 TMEM131 CYB5B ZNF367
CRACR2B MED17 SEC11C SLC4A2 EXOSC10 TTC9C SMIM7 ADRM1 TUFM RNF20 PPP2R1B NDUFV3 SLC39A5 SMPD4BP VSNL1 USP11 UBE2L3 KIF1C PPP6R2 R3HDM2 TMX4 STAMBP MTSS2 FMNL2 DNMT1
DIAPH3 NSFL1C OTUD3 PNKP CREB3L2 PCNX4 WDR77 FILIP1L MTTP MBD3 RMND1 FHIT LARS1 RANBP2 USP31 UBE2V1 ANKRD11 GATC NUDT5 NPC1L1 MAP2K2 UBE3C ZNF567 KIDINS220 CLTC
EIF4B CHMP1A RRN3P3 CBS PKD1P3 RPN2 CCDC92 NOL10 PDE8A CALU GTF3A DNAAF10 MANF LEMD2 TRIM4 IRAK1 RAI14 PIAS2 ZMIZ1 GNL1 TBC1D17 KRTCAP2 EPN2 NECAP2 IFT172
SLMAP TLE5 TUT7 RPA1 MAPRE2 U2SURP GSTA4 DDX41 TNFRSF10B EML3 ARB2A MFN1 UTP20 PITPNB SRSF5 SMTN TKFC VPS50 SCAF4 NARF CLSTN1 PTPRS UQCRC2 KCTD13 PSPC1
RALGAPA1P1 C20orf96 CDC42BPB DYM SUV39H2 RPL3 SETD5 RMND5B ATP5PD VARS2 DYRK1A EIF2B1 LTBR D2HGDH ARID4A SLCO4A1 IARS2 PRKCA SCAF11 ZNF598 SNAP23 PAN2 NDUFB9 UNG PQBP1
GOLGA5 CHMP2A HSP90AB1 TRPV1 TPM1 TRO DVL3 MAPK14 RBM33 SEPTIN7 ZNF121 REXO2 ARHGEF1 NHLRC2 NCK2 TACC1 DOK6 ALDH7A1 KCNG3 PTPN23 INPP5D LMO7 CMTM8 FAF2 EIF4EBP3
TTC3 ARCN1 DZIP1 TMPO RAD54L2 ZFYVE27 NAF1 JMJD1C NHSL1 PARGP1 ZNF276 SRSF9 NCKIPSD CTNNAL1 MAST2 HAPSTR1 USF1 NUP205 STRAP CPSF6 SACM1L GPATCH2L SSRP1 CUL1 CALR
SAPCD1 NELFE H2AZ2 DDX12P ZNF331 PARG OTUD6B PUS7 CDC50A PDCD11 ANXA4 ECE1 TPD52 SMC6 BLVRA ASPH PAPOLA ABCB6 PTGES2 ASXL1 NBL1 MRPS21 METTL14 STX18-AS1 ATP5F1E
SMARCC2 MRPL33 PSMA7 SARNP CCT7 SLX9 ZC3H4 NT5C ERC1 SH3BP4 RBM14-RBM4 BSDC1 PAIP1 KIF22 CAB39 MRPS15 KMT2B PEX14 RECQL5 PRPF4 EVPL ST7L DPM1 RCN3 ICE1
SF3A2 PHLDB2 EMC8 FLOT1 INF2 ST20-MTHFS FAF1 NFYC NCAPH ANO9 PARD6B HADHA PACSIN2 ZNF283 NPSR1-AS1 RPS3A SHC2 ENSA ZNF3 STX5 RNGTT DNAJC25 TNRC6B ZFP91 ZNF622
FUBP1 TIMM23B-AGAP6 POLQ USP24 FZR1 TOMM34 PSD3 VMP1 MIRLET7A1HG COPS8 MAGI2 INPPL1 SLC3A2 AATF CSNK1G1 SYVN1 POLR2E AASDH ZNF511-PRAP1 SHFL ITPR3 QSOX2 TIMM23B GOPC ARHGEF25
MANBAL RAB24 PGK1 ITGAE PIK3CA CCDC6 CDK1 PWWP3A AOPEP CHLSN SYNE2 NINL DOCK4 PLEKHA8 ABCA7 PDZD8 NAA40 RNASEH1 ZNF37BP FBXO25 TNFRSF10D KDM7A NFKBIA MICAL1 ETV4
ISY1-RAB43 FDPS LMAN2L ATP2A2 NUCKS1 CBX8 SYNE3 PRPSAP1 MON1B DBI GLTPD2 STIL CFAP298 NUCB2 SNRPD1 MTRF1 BAZ2B LRRC59 ATP5F1C TJP2 RHOBTB3 KIF18B ARPC4-TTLL3 PON2 MYBBP1A
EEF2 XPO1 BNIP3 MRPL45P2 PHF21A MIR6125 KLHL14 RCCD1 ARF6 R3HCC1L TRIM26 ZNF512B SEC14L1 SLC12A7 NFIA ANKRD28 MIB2 MCM5 ADGRG6 SMC5 TRPT1 APPL2 MCF2L CYP2W1 COX11
POLR2I THOP1 PDHA1 LMF2 COL27A1 LAMTOR2 MYLK PPHLN1 PLEKHA7 CHAMP1 AAR2 PLAGL2 NPIPP1 DVL2 RPL13AP25 BZW1 NXF1 STRN VSIG10 NOP58 ABCF2-H2BK1 INTS10 THRB SEPTIN2 SLC13A3
CNDP2 GDI1 SEC16B LETM1 ZNF629 GFOD3P ANKRD20A11P ATP5MF-PTCD1 ANKRD13D KARS1 SSR1 HERPUD1 E4F1 STIM2 TMED3 CPOX PPP4R3A NANS XPA PCNX1 BTAF1 WARS2-AS1 SOX12 PDE9A MADD
GOLGA8A RAD50 ARHGAP11A ANKRD18A GNA12 SLC35F5 F10 HNRNPLL TTLL3 TERT URB1 CEP57 PABPC1L FN3K RNF128 RSKR MROH1 ARPIN-AP3S2 SRSF6 IFT52 PEX26 SNURF WDR11 ZC3H7B CLUH
PCTP CCDC43 EPC2 RPL22L1 NANP EIF2AK3 ZNHIT1 LRP5L MAPK13 SETD2 DHX30 AHCY AFP LANCL1 SUGCT MMS22L EFCAB14 MEA1 PI4KAP2 ACAD10 SDE2 RTKN RPS11 NASP METTL1
ARFGAP2 PCGF5 PREPL EP400 PNO1 ERCC3 SNRNP70 MTRR ANAPC2 LAS1L STX2 GXYLT2 CCDC124 SDF4 CHPT1 PSME2 CHTOP GGH PHGDH PKN3 VPS37A TEX2 MED12 NTMT1 C9orf78
NPEPPS TLN2 CDK16 ASB7 TBCA SENP6 H2AC7 NUDT16 H2BC4 FBXL19 TMEM63A UQCRB ARPC1B CHEK1 VAMP8 NUBPL EPS15L1 WDR75 ZNF830 FOXM1 RANBP10 PIK3C2A TMEM143 PSMD12 LCOR
TMF1 SORBS1 CEP70 CDKN1B CHD8 VWA8 TMEM43 FAM91A1 SCN1B PYCR1 WDR12 FOXK1 MYNN FREM1 TIMELESS ELP1 HSD17B4 CDCA8 SRGAP2 SENP3-EIF4A1 EVL ADAM10 RAB3IP TMOD3 MNAT1
DCUN1D2 ABCD3 ARHGEF16 SREBF2 KDELR2 TMED10 NUP88 EARS2 LBHD1 TET1 CABLES1 REXO4 DHRS3 MICA RUVBL1 RAPGEF5 MRPL20 SNRPB2 SNHG17 RPL17-C18orf32 PRKAA1 GLYCTK HEXD RAE1 TPGS2
RABEP1 ANAPC4 USP8 ZSCAN26 SIN3A FAM32A PAXBP1 SUGT1 CDRT4 CTPS1 ATN1 ATG4B KTN1 UBE3A LINC00106 GYS1 GDF15 CRIM1 RBM41 TPTEP2-CSNK1E AFF4 TOR1AIP1 ANKRD26 AGFG1 ITFG2
H2AC13 DTX3 CNN3 PRKAA2 IL17RE GLUD1P3 HP1BP3 TAF11 CHKA TSN USP42 MAN1B1 CGNL1 AMBRA1 USP4 CIRSR WDR1 SLC20A1 TRIM15 ATF2 CEP112 RPS27 OGT OFD1 NOL12
RRP7BP GFUS SGMS1 NUDCD1 SREBF1 HMBOX1 TP53BP2 AVL9 SLC9D1 FBXL4 AGXT EML4 MAN2A1 ARHGEF12 SNRK MXD4 OIP5-AS1 RTEL1-TNFRSF6B PAK2 TAF4 ODR4 RCN2 MYRF PUS1 PANK2
MGAT5 HMGCR CEP43 CERS4 EIF2S2 N4BP2L2 ACAP2 DDX47 SANBR PCF11 GOLIM4 USP13 RNF114 HNRNPD AMDHD1 NUP98 EGLN3 ARHGAP29 CRBN CMTM6 GEN1 PRRC2B AGRN AHSA2P ATG12
HCN3 AKR1B1 TBC1D5 PPP1R3E GATAD2A TESC BNIP2 DPP8 TRAF2 RABEP2 C12orf75 MRS2 RAP2C CCDC138 MLH1 ANKRA2 AAMP ZNF609 YJU2B SNAP29 CDK18 KLHL17 YIPF4 WDR37 SLC38A3
HCFC1 TCIRG1 SGPL1 ATAD1 LIFR C2CD2 BNIP3L ARHGEF11 LAMB2 KHDRBS1 MDN1 CNST KCNC3 GPR108 HNRNPL CDYL PLXNA3 ILKAP DEK HIP1R CEACAM16-AS1 LRP4 ARID4B BAG1 TPCN1
GSS EIF2AK2 PSMA1 LINC01572 SBNO2 CXADR EIF3M GOLGA6L9-OT1 TENT4B PYGL SPTLC3 MBD2 GSTM3 AFF1 SRBD1 TPX2 ATG16L1 GTF2IP23 DNM1L MAEA SFXN2 HDAC4 MIR4761 TCERG1 MOSMO
SON ZFYVE26 NF1 FEZ2 UGT2B27P UQCRQ JPT2 EXOC6B RNF213 GLRX3 JPX MARK4 HEMK1 CENPW OAF PITPNM2 CLASP2 CDK5RAP2 CEP85 PNPT1 PNP GLOD4 ACSF3 LRSAM1 MALT1
RFWD3 ERCC6L2 FMO5 LTBP3 TOMM70 MYH9 GTF3C2-AS2 CCNL2 DST MAPK8 REV3L EPS8L3 CIAO1 PHAX OSBPL7 PPP2R3C NPEPL1 RPS14 ZFP91-CNTF HEPACAM ZNF841 CACUL1 NCOR1 DVL1 GON4L
BCORL1 MERTK ALDH3A2 NBPF20 TNS2 ATXN1 PPP1R12B UBA3 ATP2B1 SNX33 AMT DPH1 TPR TRMT13 TRABD SHANK3 MDH1 ADD3 GPN1 XPC SMG6 SUPT4H1 SKIC3 ADCY6 DPF2
SAP30BP PARK7 GPBP1L1 RETSAT RPUSD4 RPS6KB2 SFSWAP YARS1 MIB1 TGIF2-RAB5IF RPS27L PTPN4 KATNB1 CSNK1D AP1G1 MBNL2 EIF3A C1orf115 EIF3C ATP5IF1 AHCYL2 ZNF514 ING1 ABL1 SURF6
COA4 SUN1 NOP10 TARS3 SNRNP200 FTO MAP3K11 MAGEF1 NDUFS5 IL18BP NCKAP1 ZNF254 BRIX1 XRN1 IFT54 SS18L1 OARD1 ROBO1 STARD3 CDC42BPA C9orf85 PRRC2C CENPE ZEB1 POU2AF3
IQGAP2 SENP5 USP18 ZNF91 PVRIG2P CUTA NCBP1 PHRF1 KIFC2 BLTP3A SLC35H1 PPP5C PAF1 ANKRD36 SLC25A44 CKAP5 ADAT2 AGBL5 RSRC2 CYP4F3 NSD2 RPL4 IGF2BP2 APLP2 LAP3
RCC2 SLC4A1AP CORO1C ZNF232 RFXAP APOB PSMD2 ITPRID2 ARRB2 MCM3AP GSPT1 PDHX DHX8 SPIDR EIF4ENIF1 PHF20 PPP1R9A ARID1A HS3ST3B1 EIF4G1 CDAN1 TMEM214 STXBP5 CDC34 FKBP5
RXRB EIF4A3 MARK3 SHROOM1 MTMR4 CCDC174 DHDDS SEPTIN6 ATP6V0D1 GCN1 PDCD6 UNC119 HSPA12A ENAH ZNF334 TTC5 RTRAF ZSCAN16 ZC3H15 PPM1G DENND4A S100PBP NAA60 NPIPB4 PUM3
AGFG2 CWF19L2 KAT6B FXR1 MPP7 SH3BP2 CCDC9 ZNF605 ATL2 XPO4 JAK1 ASAP3 NOL9 FYN INO80D MRPL38 TROAP EMD SNTB2 ELF1 PTPN11 ZCCHC2 DHPS RPL10A ZNF251
F2 TRAPPC2L SGSM2 SMAD3-DT TSPYL2 NANOGP4 GGT7 RBM27 HOOK3 POLR2B SRRM1 SCAMP2 ARRB1 LPP WFS1 ZNRF3 SSB GDAP2 GIPC2 FBH1 DPYSL2 DCAF8 TUBGCP3 SYAP1 DUSP3
PIP5K1A COG2 TBKBP1 NRDC SIRAL2 GTF2IRD1 TIAL1 ZNF148 DARS1 RAB5IF HSF1 STRN3 RPL5 COG5 CMC2 ORM2 PHB2 GPATCH8 SF3B2 RACGAP1 TFDP1 RSBN1L ZFR DNAJC21 CNOT4
PANK4 CCDC150 RHBG SPECC1L RRP36 GTF3C1 NAT10 CDC14B EXOC3L4 ARSG PHF19 HIF1AN SAFB2 WASL OVCA2 VEZF1 TATDN2 GTF2E2 SSH2 RBM14 ZNF511 PIKFYVE MAGI3 BRF1 CREBBP
GPAT4 ATM PIK3C3 KPNA1 SEC24B CSNK2A2 SPAG16 GSDMD SPATA33 COX6B1 RARRES2 TMUB2 RAPGEF1 POLR2C RABL6 ZNF638 SNRNP25 IL13RA1 EXOC4 FNBP1 NOS1AP ZMYM4 DTD1 DCAF4 TERF2
VHL INTS3 SNTB1 MBD4 ZNF432 CLTA WDR91 ZCCHC9 MED6 TDRP OBSL1 ANP32A RSRP1 UPF1 FNIP1 FST BRD10 SRSF3 ZGRF1
